M-2698
Homo sapiens, Probes & Drugs

Targets (5):
- AKT1 (AKT serine/threonine kinase 1): inhibitor; biochemical pActivity 9.0; drug target
- AURKB (aurora kinase B): cellular pActivity 6.77
- AKT3 (AKT serine/threonine kinase 3): inhibitor; biochemical pActivity 9.0
- RPS6KB1 (ribosomal protein S6 kinase B1): inhibitor; biochemical pActivity 9.0; cellular pActivity 8.96
- INCENP (inner centromere protein): cellular pActivity 6.77
